Disease: neurodevelopmental disorder with early-onset seizures, facial dysmorphism, and behavioral abnormalities
Species: Drosophila melanogaster
Database: Alliance of Genome Resources disease annotations
Description: An autosomal dominant intellectual developmental disorder characterized by mildly to severely impaired intellectual development, febrile seizures or epilepsy, facial dysmorphism, and behavioral abnormalities that has material basis in heterozygous mutation in the KLHL20 gene on chromosome 1q25.
Identifier: DOID:0070713
Synonyms: NEDSZFB
Parent terms: is a autosomal dominant intellectual developmental disorder
Evidence codes: IEA electronic annotation

Associated genes (1):
- dbo (diablo): implicated via orthology, IEA based on KLHL20 (Hsa)
